# Monkeypox virus bifunctional ATPase/nucleoside triphosphate phosphohydrolase-I

Organism: Homo sapiens
Source: Enrichr library Virus-Host PPI P-HIPSTer 2020
Set type: human proteins that interact, or are predicted to interact, with a virus or viral protein
Resource: http://phipster.org/

Genes (43):
- ARRB2 (arrestin beta 2)
- ASCC3 (activating signal cointegrator 1 complex subunit 3)
- ATM (ATM serine/threonine kinase)
- BRCA1 (BRCA1 DNA repair associated)
- CTNNB1 (catenin beta 1)
- DDX17 (DEAD-box helicase 17)
- DDX21 (DExD-box helicase 21)
- DDX27 (DEAD-box helicase 27)
- DDX28 (DEAD-box helicase 28)
- DDX31 (DEAD-box helicase 31)
- DDX3X (DEAD-box helicase 3 X-linked)
- DDX42 (DEAD-box helicase 42)
- DDX47 (DEAD-box helicase 47)
- DDX5 (DEAD-box helicase 5)
- DDX50 (DExD-box helicase 50)
- DDX6 (DEAD-box helicase 6)
- DHX32 (DEAH-box helicase 32 (putative))
- DHX40 (DEAH-box helicase 40)
- DHX9 (DExH-box helicase 9)
- EIF4A3 (eukaryotic translation initiation factor 4A3)
- ELAVL1 (ELAV like RNA binding protein 1)
- EP300 (EP300 lysine acetyltransferase)
- ESR1 (estrogen receptor 1)
- FN1 (fibronectin 1)
- GRB2 (growth factor receptor bound protein 2)
- HFM1 (helicase for meiosis 1)
- HNRNPM (heterogeneous nuclear ribonucleoprotein M)
- HNRNPR (heterogeneous nuclear ribonucleoprotein R)
- MAGOH (mago homolog, exon junction complex subunit)
- NUCLEOLIN (nucleolin multifunctional protein)
- PKM (pyruvate kinase M1/2)
- POLQ (DNA polymerase theta)
- PSMD4 (proteasome 26S subunit ubiquitin receptor, non-ATPase 4)
- RAD23B (RAD23 nucleotide excision repair protein B)
- SMARCA4 (SWI/SNF related BAF chromatin remodeling complex subunit ATPase 4)
- SMARCA5 (SNF2 related chromatin remodeling ATPase 5)
- STAT1 (signal transducer and activator of transcription 1)
- UBC (ubiquitin C)
- UBD (ubiquitin like modifier D)
- VCP (valosin containing protein)
- YWHAG (tyrosine 3-monooxygenase/tryptophan 5-monooxygenase activation protein gamma)
- YWHAQ (tyrosine 3-monooxygenase/tryptophan 5-monooxygenase activation protein theta)
- YWHAZ (tyrosine 3-monooxygenase/tryptophan 5-monooxygenase activation protein zeta)
